Organism: Gallus gallus
Source: Gene Ontology annotations
Aspect: biological process
Evidence codes: IEA electronic annotation

Genes annotated directly (1):
- LANCL2 (LanC like 2): involved in, IEA

GO term: positive regulation of abscisic acid-activated signaling pathway
Any process that activates or increases the frequency, rate or extent of abscisic acid (ABA) signaling.
Identifier: GO:0009789
Synonyms: positive regulation of abscisic acid mediated signalling; up regulation of abscisic acid mediated signaling; up-regulation of abscisic acid mediated signaling; upregulation of abscisic acid mediated signaling
Parent terms: is a regulation of abscisic acid-activated signaling pathway; is a positive regulation of signal transduction
Regulates: positively regulates abscisic acid-activated signaling pathway
